Organism: Homo sapiens
Source: Probes & Drugs

Targets (4):
- MTOR (mechanistic target of rapamycin kinase): biochemical pActivity 9.42; cellular pActivity 9.41
- PIK3CA (phosphatidylinositol-4,5-bisphosphate 3-kinase catalytic subunit alpha): biochemical pActivity 7.39
- PIK3CB (phosphatidylinositol-4,5-bisphosphate 3-kinase catalytic subunit beta): biochemical pActivity 6.85
- PIK3CD (phosphatidylinositol-4,5-bisphosphate 3-kinase catalytic subunit delta): biochemical pActivity 7.19

Compound: PD081075
